# Death, Sudden, Cardiac

Organism: Homo sapiens
Source: Comparative Toxicogenomics Database

Marker or mechanism genes (6):
- RYR2 (ryanodine receptor 2): PMID 31913406
- TMEM43 (transmembrane protein 43): PMID 20435227
- LMNA (lamin A/C): PMID 15996213
- DSP (desmoplakin): PMID 20435227
- MYBPC3 (myosin binding protein C3): PMID 20435227
- TNNT2 (troponin T2, cardiac type): PMID 17556660

Identifier: MESH:D016757
